Disease: Cataract, congenital, cerulean type 1
Species: Homo sapiens
Database: DisGeNET, all sources
UMLS: C0344523
Class: Congenital Abnormality

Score 0.3 or more (4):
CRYBB2, MAF, MIP, CRYGD

Score 0.1 to 0.3 (1):
OPA3

Score below 0.1, mostly text-mined (1):
- CTRCT37 (Cataract, congenital cerulean type, 5)
